HP_ALTERNATING_ESOTROPIA
Homo sapiens, MSigDB 2026.2.Hs, Human Phenotype Ontology

Alternating esotropia. Esotropia in which either eye may be used for fixation. [https://orcid.org/0000-0003-0986-4123]

Exact source: HP:0001137

Members (11):
- CDC42BPB (CDC42 binding protein kinase beta)
- SLC38A8 (solute carrier family 38 member 8)
- CLCN6 (Cl-/H+ antiporter 6)
- LMBRD2 (LMBR1 domain containing 2)
- SPOUT1 (SPOUT domain containing methyltransferase 1)
- DPP6 (dipeptidyl peptidase like 6)
- PPP2R5D (protein phosphatase 2 regulatory subunit B'delta)
- LMNB1 (lamin B1)
- MPDZ (multiple PDZ domain crumbs cell polarity complex component)
- COG8 (component of oligomeric golgi complex 8)
- LIM2 (lens intrinsic membrane protein 2)
